Organism: Saccharomyces cerevisiae S288C
Source: Gene Ontology annotations
Aspect: biological process
Evidence codes: IBA biological aspect of ancestor

Genes annotated directly (1):
- SWE1 (tyrosine protein kinase SWE1): involved in, IBA

GO term: negative regulation of G2/MI transition of meiotic cell cycle
Any signaling pathway that decreases or inhibits the activity of a cell cycle cyclin-dependent protein kinase to modulate the switch from G2 phase to MI phase of the meiotic cell cycle.
Identifier: GO:0110031
Parent terms: is a regulation of G2/MI transition of meiotic cell cycle; is a negative regulation of meiotic cell cycle phase transition; is a negative regulation of cell cycle G2/M phase transition
Regulates: negatively regulates G2/MI transition of meiotic cell cycle
